# GGGAACG

Organism: Rattus norvegicus
Source: miEAA, miRBase Seed family mature

microRNAs (1):
rno-miR-1247-3p
